# (R)-3-amino-2-methylpropionate:pyruvate transaminase activity

Organism: Homo sapiens
Source: Gene Ontology annotations
Aspect: molecular function
Evidence codes: IDA direct assay; IEA electronic annotation

Catalysis of the reaction: (R)-3-amino-2-methylpropanoate + pyruvate = 2-methyl-3-oxopropanoate + L-alanine.

Genes annotated directly (1):
- AGXT2 (alanine--glyoxylate aminotransferase 2): enables, IDA PMID:24586340; IEA

Identifier: GO:0047305
Synonyms: (R)-3-amino-2-methylpropanoate aminotransferase activity; (R)-3-amino-2-methylpropanoate transaminase activity; (R)-3-amino-2-methylpropionate transaminase activity; (R)-3-amino-2-methylpropionate-pyruvate aminotransferase activity; (R)-3-amino-2-methylpropionate-pyruvate transaminase activity
Parent terms: is a transaminase activity
